GO term: nuclear ubiquitin ligase complex
Species: Canis lupus familiaris
Database: Gene Ontology annotations
Description: A ubiquitin ligase complex found in the nucleus.
Identifier: GO:0000152
Parent terms: is a ubiquitin ligase complex; is a nuclear protein-containing complex
Child terms with annotated genes: anaphase-promoting complex (20); BRCA1-BARD1 complex (5); PRC1 complex (15); BCOR complex (1)
Aspect: cellular component
Evidence codes: IEA electronic annotation

Genes annotated directly (2):
- BRCA1 (BRCA1 DNA repair associated): part of, IEA
- RAD51 (RAD51 recombinase): part of, IEA

Further genes annotated to more specific terms (40):
CBX8 PCGF6 TNKS2 PCGF2 CBX6 CDC27 CDC16 ANAPC7 CDC20 BMI1 MTPN PHC1 CBX7 ANAPC5 PHC3 ANAPC1 BARD1 PHC2 CDC23 ANAPC11 ANAPC16 RING1 UBE2S MAD2L2 CDC20B
ANAPC4 SAMD7 CDC26 CBX4 ANAPC10 BCOR A0A8I3NFQ4 ANAPC15 ANAPC13 CBX2 FZR1 LOC102156002 PCGF1 RNF2 ANAPC2
